Transcription factor: ZBTB7A (zinc finger and BTB domain containing 7A)
Species: Homo sapiens
Database: ChEA3, GTEx co-expression library
Content: the 300 genes whose expression follows the factor's most closely across GTEx samples

Co-expressed genes (300):
CKMT1A RPS6KA4 GIPC1 TMEM250 ZBTB45 KCTD1 WIPF2 RGS12 SOX15 LYNX1 ENSA GSK3A TPRG1L B3GNT4 CEP170B PELI3 DNAJC5 N4BP3 BCL11A EHD3 MYPOP HNRNPUL2 HRAS KIFC2 CACNB3
ARHGEF4 PAK6 LRATD1 CLTB LPCAT4 CCDC85C TOLLIP SNX15 TTC9 ENTREP3 IQSEC2 TMBIM4 PTK6 PPFIA3 ATRAID RAPGEFL1 SEPTIN5 C2CD2L DBNDD1 TTC22 BTBD2 GRHL3 ABHD17C LANCL3 SLC27A4
RIN1 TTLL12 UBE2K NECTIN1 CRYBG2 ZNF425 PDZD4 S100A14 ABTB3 MAB21L4 TMEM40 GFOD2 POLI YWHAZ RLIG1 ABR DNAJC10 PIK3R2 OTUB1 CAMTA2 GLT8D1 SOX21-AS1 ASXL1 ADORA2B DSTYK
RNF208 AGAP2 RUSC1 CEP83 CDS1 MAP3K9 DAGLA POFUT2 NUDCD3 ZNF786 VSIG10L KRTCAP2 VPS26B CELSR2 CLSTN1 MTMR1 STT3B NMU PDPK1 WDR47 MBLAC1 DLK2 TMEM240 CAMK1D BAIAP2
PLEKHM1 FAXC C15orf62 CALM1 GJB6 FBXO27 NCCRP1 C3orf80 MARK2 RAB10 MAP2K4 CYSRT1 PACSIN1 SETDB2 ZNF185 CA11 SEC11A FAM171A2 LY6D EVPL PPP2R2C JPH3 LAD1 CHMP4B CCDC120
TMEM79 AGAP3 SIL1 AJM1 MAP3K10 NKX1-2 SYT3 ARHGAP32 ATXN7L3 PHYHIP UBQLN2 RNF187 PPL KIAA1549L CNFN SULT2B1 POT1 MAL2 RMND5A LYPD3 ARF5 NCS1 HES2 RNF225 CAMKK1
S100A16 HEXA CASKIN1 RAB25 METTL23 IL1RN TBCEL ADCK2 ENDOU SDCBP2 LAPTM4A RNF222 FBXO41 PITPNA TMEM35B SFN PKP3 TPRXL ARL8B TGM1 CCDC6 XPNPEP3 CEND1 DSG1-AS1 LINC02178
MLF2 ZNF19 ZNF365 FBXO45 RAET1E PAX9 PGAP4 DNM1 RAB22A CAMSAP1 FBXL18 CRACDL PSMG3 DLG4 RIMS3 SREBF2 GRIN1 KIF3C SRD5A1 LMTK3 SEPTIN3 NPEPPS STUB1 RPH3A C5orf15
TMEM39A BRSK1 SNPH TEX261 PRRT1 MALL POLG2 RHBDL2 ZMAT2 TMPRSS4 DSG3 GJB5 WDR82 UBQLN4 SHE ZNF48 GAA FNDC3A STX1B LMTK2 ZNF324 SLC25A23 JPH4 FSTL4 GNG3
SCRIB CDK5R1 DLGAP3 TTC17 LINC02560 TSLIG3C C6orf132 B4GALNT1 EVPLL DLGAP1 PCBP2 RAB3A SLURP1 DUSP7 FAM135A ACTL6B ATP2B2 RHOV PITX1 EP400P1 UBXN4 MGAT5B ZNF771 RNF223 STX6
C19orf33 EPS8L1 A2ML1 FAM76B RTN4R PLEKHN1 FAM131A CHRNB2 SCN2B ATP2B3 PANX2 CAMK2G NHLRC3 NCKAP1 CPLX1 PPIL4 DLG1 RAET1L PRSS27 EPHA1 FGD1 DERL2 SNCB TMPRSS11F GNA15
FAABTP KCNA2 SLC17A7 RARS2 GLTP DPF1 RUNDC3A SACK1H RAC1 CLIP3 BTBD9 MAPK3 CAPN1 POLK MAP1A CBX6 KLF16 KRT13 TMPRSS11GP RASAL1 CMTM3 CSTA LINC00958 SEC63 BSN
